GO term: RQC-trigger complex
Species: Rattus norvegicus
Database: Gene Ontology annotations
Description: A ribosome disassembly complex which dissociates stalled ribsome subunits as part of the ribosome quality control pathway. RQT complex is composed of a RNA helicase-family protein yeast Rqt2 (human ASCC3), a ubiquitin-binding protein yeast Rqt3, (human ASCC2), and Rqt4 (human TRIP4). The human complex has an additional component protein ASCC1 and can act as a transcriptional coactivator by interacting with transcription factors such as NF-kappa B.
Identifier: GO:0180022
Synonyms: activating signal cointegrator 1 complex; ASC-1 complex; RQT complex
Parent terms: is a protein-containing complex
Aspect: cellular component
Evidence codes: IBA biological aspect of ancestor; IEA electronic annotation; ISO sequence orthology

Genes annotated directly (3):
- Ascc2 (activating signal cointegrator 1 complex subunit 2): part of, IEA; ISO
- Ascc3 (activating signal cointegrator 1 complex subunit 3): part of, IEA; ISO
- Trip4 (thyroid hormone receptor interactor 4): part of, IEA; IBA; ISO
